endometrial hyperplasia
Saccharomyces cerevisiae S288C, Alliance of Genome Resources disease annotations

An uterine benign neoplasm that is characterized by excessive proliferation of the cells of the endometrium.

Identifier: DOID:0080365
Synonyms: endometrial hyperplasias
Parent terms: is a uterine benign neoplasm; is a endometrial disease
Evidence codes: IEA electronic annotation

Associated genes (1):
- MIH1 (putative tyrosine protein phosphatase MIH1): marker via orthology, IEA based on CDC25B (Hsa), CDC25C (Hsa)
